# TBX19 (T-box transcription factor 19)

Organism: Homo sapiens
Source: ChEA3, ARCHS4 co-expression library
Content: the 300 genes whose expression follows the factor's most closely across public RNA-seq samples

Co-expressed genes (300):
ZNF839P1 C1GALT1C1L RTP2 CNN2P9 PPP5D1P MTND4LP10 DUX4L51 TRIM73 CDC42BPB IPO7 NLRP12 PLA2G4C SH2D6 IL12RB1 BPIFB5P FOXL2NB CABP4 TMEM52B DAB2IP SLFN12L LILRB1 RAD23B NFE2L1 HCAR1 MORN3
ZNF385C TCF23 PCDHGA8 LHFPL5 EIF4G1 LILRA2 SLC16A4 NPFFR1 FAM168B OR7D2 LINC02210 LY9 FAM106A TCAF2 OLA1P3 CA5A ADGRE2 TSLIG3C HPSE IGKV1-32 HNRNPAB SIGLEC10 MOGAT3 NIBAN3 SPATA6L
PKD1L2 RENBP MLEC NICN1 CATIP CLN3 ARF3 SERBP1 NACC1 RBBP5 H2ACP1 PRPF19 CEP89 ZBTB8B ZNF664 PINLYP POLR2KP1 GTF2IP7 CHRM5 ICOSLG CATSPERB OR4A41P APP YWHAG USP5
BCAS4 GTF3C1 AZU1P1 IPO5 TMPRSS11BNL SHISAL2A KIF1C HDLBP LILRA6 PKD2L2 EFCAB3 MX2 F2RL3 LILRA5 GLIPR1L2 ZNF793 HLA-DRB4 IL6R ZC3H7B LMNB2 ADGRD2 C5AR2 OTUD6A NMNAT1 PRDM6
ZNF716 NPAP1 OR52R1 CLTC CNR2 PCDHGA6 TLCD2 MEFV SRSF1 SSRP1 EFCAB6 NR1I3 ZNF774 STMND1 NXNL2 ARHGAP35 RASGRP3 ARSG DYNLL2 INSL6 MAP4 DAG1 KIR3DX1 ZNF674 ASPA
HLA-DMA FGD2 CYP27C1 GTF2IRD2 SH2D3A GANAB LRRC59 FKBP4 GCN1 CCDC38 SNX29P2 EIF4B ST13P15 NUGGC CNOT12 LRRC74B ATP2A2 AP4S1 PRDM5 TMEM105 RASGRP4 BSND BLTP2 AP2B1 RHBG
DDX50P1 SPTAN1 IQCF3 SDCCAG8 ZNF713 ARL11 TRIM28 DELEC1 FAM221A ODCP MPRIP ZNF665 SLC24A4 MYO1C DDB1 ZNF843 ZSWIM5P3 FAM227A MACROD2 CTSLP6 CCDC200 CYTH4 EEF2 CASP10 LILRB4
ZNF556 P2RX5-TAX1BP3 KIF6 IZUMO2 SCIMP LRRC57 LARP1 HYKK STPG1 XAF1 SPTBN1 TSPYL3 TYROBP TMEM213 TANGO2 ACKR2 SLC30A2 OR10V3P TCTN2 TPH2 AMD1P4 LGALS9 ASB18 MTND1P7 ANKLE1
AKR1B1P8 ACTG1P9 LETM2 P2RX4 KCNAB3 PTPN11 CDKL1 MILR1 ZNF233 PCBD2 ANKRD10 NOP9 FCER1G PKP4 ZNF37BP NPL ZNF101 TFAP4 ABL1 JPT2 FBXW10 LAIR1 CD74 CATSPERG EIF5A
DAPK2 BCL2L2 HDGF CLSTN1 AHCY HTR3B SLC25A45 IZUMO1 KPNB1 AP1S1 ZNF19 MCF2L2 TMEM116 SLC52A1 CENPB NFKBIA SGK3 HSPD1 CLUH EIF4H AP5B1 U2AF2 WFDC1 PRR19 ZNF512B
GABPB2 MRLN DRC8 PILRA CANX STOML1 ZNF785 NBPF10 C5AR1 LRRC25 TM9SF3 ZNF835 TRIM38 TMEM236 CARD8 ZC3H12D BEST2 OR6J1 VENTX CEACAM22P AKR1B15 LSM14B HNRNPL PTGES3L DYNAP
PTPA FTMT CA5B OLA1P2 KLC3 FAAP24 CCDC122 SYNCRIP KCTD19 BNIP3P37 MTHFR IAH1 EIF3B PHB1 KCNV1 BPNT2 ALPK1 MAS1 MTSS2 PRPF38AP1 CHD4 PKM RDH13 LRRD1 FADS6
